ADGRL3 (Homo sapiens): relations recorded in curated interaction databases

ADGRL3 interacts with ASGR2 (IntAct/BioGRID) [PMID 26186194, 28514442]; ATP1B1 (BioGRID) [PMID 33961781]; ATP5F1C (IntAct/BioGRID) [PMID 30021884]; C3AR1 (IntAct/BioGRID) [PMID 28514442, 33961781]; CFTR (IntAct) [PMID 36012204]; CLEC2D (IntAct/BioGRID) [PMID 28514442]; CRK (IntAct/BioGRID) [PMID 35044719]; FLRT1 (IntAct/BioGRID) [PMID 28514442, 33961781]; FLRT3 (IntAct/DIP) [PMID 26235030]; GP5 (BioGRID) [PMID 33961781]; H2AP (BioGRID) [PMID 33961781]; IPPK (IntAct/BioGRID) [PMID 28514442, 33961781]; KCNK3 (IntAct) [PMID 36012204]; KRTCAP3 (BioGRID) [PMID 33961781]; LGALS1 (BioGRID) [PMID 33961781]; LPAR1 (IntAct/BioGRID) [PMID 28514442, 33961781]; MARCHF1 (BioGRID) [PMID 33961781]; MMP26 (IntAct/BioGRID) [PMID 28514442, 33961781]; MPL (BioGRID) [PMID 33961781]; SLC22A4 (BioGRID) [PMID 33961781]; SUN3 (BioGRID) [PMID 33961781]; TMEM169 (BioGRID) [PMID 33961781]; TMEM9 (BioGRID) [PMID 33961781]; YIPF3 (BioGRID) [PMID 33961781]; YTHDC1 (BioGRID) [PMID 34048709].
ADGRL3 interacts with ZNF24 (IntAct) [PMID 20195357].
ADGRL3 is in a complex with FLRT3 (CORUM) [PMID 26235030]; UNC5B (CORUM) [PMID 26235030]; UNC5D (CORUM) [PMID 26235030].